Organism: Homo sapiens
Source: Harmonizome dataset TargetScan Predicted Conserved microRNA Targets
Set type: microRNA
Association: target gene-microRNA associations predicted using conserved miRNA seed sequences
Measurement: association by computational motif search

Genes (105):
VWF PCDH17 TCHH EIF3J PLXNA1 FREM3 ASB7 PRM2 TEAD1 NOTCH4 KCNN3 MAPT SLC31A1 ZFHX2 STX7 ADCK1 LARP1 LRATD2 TNRC6A PLEKHM1 WIZ RAB6A PABIR1 TAB2 QTRT2
ANAPC7 RORA TANC2 CSRNP3 TRIM9 ZBTB38 NCSTN KPNA1 GNB2 TET1 FGF1 RERE SPEG SLC30A7 STARD3 DEDD2 LFNG ELAVL1 UBE2R2 YWHAZ NEXMIF LMX1B DHDDS CNNM4 CENPP
ADAMTS10 B3GAT3 SPIN1 ZNF641 PCDH10 TNPO3 KRT78 ZNF213 KLK10 CYP20A1 LZTS3 HDAC4 ATG2A CDC42SE2 ZSWIM5 PARVA SLC12A5 RNF24 FBXO33 KCNQ3 HES7 DLG1 CANT1 FGF7 CRTAP
NFYA UNC5D SLC9A1 CELF5 RAB3B BACE1 HNRNPU ZNF740 KIF1C SLC25A53 SNX22 ST8SIA4 GABRA4 GAS7 TSHZ2 KCNQ4 FHDC1 NFIX RANBP10 CLIP3 NSL1 EDNRA MYT1L SOCS7 SLC39A14
CACNA1C GATC IFFO2 STUM N4BP3

Gene set: hsa-miR-4296
Link: http://www.targetscan.org/cgi-bin/targetscan/vert_70/targetscan.cgi?mirg=hsa-miR-4296
